# MP:0003225 axonal dystrophy

Organism: Mus musculus
Source: Enrichr library MGI Mammalian Phenotype 2017
Set type: genes associated with a phenotype

Genes (14):
Cacna2d2 Uchl1 Pla2g6 Sptbn4 Dst Slc12a6 Dock3 Usp14 Ctsd Atp8a2 Hgs Chp1 Klc1 Ube4b
